# autosomal recessive nonsyndromic hearing loss 25

Organism: Homo sapiens
Source: GenCC gene-disease validity submissions

Genes (1):
- GRXCR1 (glutaredoxin and cysteine rich domain containing 1): moderate (autosomal recessive, Ambry Genetics); strong (autosomal recessive, Labcorp Genetics (formerly Invitae)) PMID:248890 PMID:249274; definitive (autosomal recessive, G2P) PMID:20137778; strong (autosomal recessive, PanelApp Australia) PMID:20137774 PMID:20137778

Identifier: MONDO:0013210
